Organism: Homo sapiens
Source: Enrichr library Rummagene signatures
Set type: gene sets mined from supplementary tables of open-access papers
Resource: https://rummagene.com/

Labelled down (35):
CCT4, COASY, CRMP1, CTU2, DDX1, DDX41, DDX51, DKC1, DPH3, DPH3P1, DPYSL2, DPYSL3, DPYSL4, GAPDH, HSPD1, NOP58, PARK7, PLVAP, RACK1, RER1, RPL21, RPL27, RPL32, RPL36, RPL38,
RPS11, RPS15, RPS21, RPS24, RPS3A, SCD, SEC63, STK3, SYN2, TMEM171

Set: PMC6093925-41598 2018 30713 MOESM9 ESM.xlsx-Down T4a Vs T4b-Gene Symbol
Study: PMC6093925
